Menin-MLL1 interaction (MEN1-KMT2A PPI)
Therapeutic Target Database, clinical trial target

Gene: MEN1-KMT2A

Drugs by highest clinical status
Phase 1/2: SNDX-5613; KO-539
Phase 1: JNJ-75276617
